KEGG_MEDICUS_REFERENCE_EIF2B_INHIBITION_BY_PHOSPHORYLATION_OF_EIF2ALPHA
Homo sapiens, MSigDB 2026.2.Hs, KEGG MEDICUS pathways

Pathway Definition from KEGG: (EIF2AK1,EIF2AK2,EIF2AK3,EIF2AK4) -- (EIF2S1+Pi) -| EIF2B. EIF2B inhibition by phosphorylation of eIF2alpha. Pathway ID: N02047. Pathway type: Reference. Pathway class: nt06552 Integrated stress response (ISR) signaling pathway.

Exact source: N02047

Members (10):
EIF2AK1, EIF2AK2, EIF2AK3, EIF2AK4, EIF2B1, EIF2B2, EIF2B3, EIF2B4, EIF2B5, EIF2S1
